ceratobranchial 5 tooth
Danio rerio, ZFIN single-gene phenotypes, by affected structure or process

Is a multi-tissue structure composed of dentine, enameloid and tooth pulp. The tips of the ceratobranchial 5 teeth form before the ceratobranchial itself (3.0 mm NL). As they grow ventrally, they meet the perichondrally ossified surface of ceratobranchial 5 and become firmly ankylosed to the bone. Ceratobranchial teeth are the only teeth present in zebrafish and other cypriniforms.

Identifier: ZFA:0000694
Synonyms: pharyngeal tooth; teeth; tooth
Parent terms: is a anatomical entity; is a multi-tissue structure; part of pharynx; part of ceratobranchial 5 bone
Child terms with annotated genes: tooth pulp (2); enameloid (1); ceratobranchial 5 replacement  tooth (2); ceratobranchial 5 primary tooth (6)
Aspect: zebrafish anatomy

Genes whose perturbation gives this phenotype (39):
- rspo3 (R-spondin 3): (decreased amount) rspo3<zf3495/zf3495> ZDB-PUB-210314-3; (osteoclast active) rspo3<zf3495/zf3495> ZDB-PUB-210314-3
- barx1 (BARX homeobox 1): (detached from ceratobranchial 5 bone) barx1<fh331/fh331> ZDB-PUB-130703-13; (immature) EKW + MO1-barx1 + MO2-barx1 ZDB-PUB-080707-2; (decreased size) EKW + MO1-barx1 + MO2-barx1 ZDB-PUB-080707-2
- eda (ectodysplasin A): (aplastic) eda<dt1261/dt1261> (TL) ZDB-PUB-081008-12; (absent) eda<dt1261/dt1261> ZDB-PUB-140514-2; (decreased amount) eda<dt1261/dt1261> ZDB-PUB-140514-2; 1 more
- pax9 (paired box 9): (decreased amount) AB + MO1-pax9 ZDB-PUB-111027-51
- ftt: (aplastic) ftt<tft9/tft9> ZDB-PUB-160229-5
- smoc2 (SPARC related modular calcium binding 2): (decreased size) WT + MO2-smoc2 ZDB-PUB-120105-12; (absent) WT + MO2-smoc2 ZDB-PUB-120105-12
- rmrp: (tooth mineralization delayed) rmrp<zf3563/zf3563> ZDB-PUB-190627-12
- unm_t30458: (decreased amount) unm_t30458<t30458> (TU) ZDB-PUB-060606-1
- vps4b (vacuolar protein sorting 4 homolog B): (decreased amount) AB + MO2-vps4b ZDB-PUB-160602-12; (decreased size) AB + MO1-vps4b ZDB-PUB-160602-12; (decreased amount) AB + MO1-vps4b ZDB-PUB-160602-12; 1 more
- dlx3b (distal-less homeobox 3b): (morphology) dlx3b<zf3269/zf3269> ZDB-PUB-200304-17
- rfc5 (replication factor C (activator 1) 5): (morphology) rfc5<ck171a/ck171a> ZDB-PUB-241008-4
- hes4 (hes family bHLH transcription factor 4): (biomineral tissue development decreased process quality) her9<co66/co66> ZDB-PUB-221230-3; (composition) her9<co66/co66> ZDB-PUB-221230-3
- wnt10a (wingless-type MMTV integration site family, member 10a): (absent) WT + MO2-wnt10a ZDB-PUB-171128-21; (absent) WT + MO1-wnt10a ZDB-PUB-171128-21
- csf1ra (colony stimulating factor 1 receptor, a): (basal surface osseous) csf1ra<mh5/mh5> (AB) ZDB-PUB-200115-2
- edar (ectodysplasin A receptor): (decreased amount) edar<dt1248/+> (TL) ZDB-PUB-081008-12; (decreased amount) edar<t0621/t0621> (TL) ZDB-PUB-081008-12; (aplastic) edar<dt1248/dt1248> (TL) ZDB-PUB-081008-12; 2 more
- trrap (transformation/transcription domain-associated protein): (ossification decreased process quality) trrap<uy45/uy45> ZDB-PUB-211224-4; (ossification decreased process quality) WT + CRISPR4-trrap + CRISPR5-trrap ZDB-PUB-211224-4; (decreased distribution) trrap<uy45/uy45> ZDB-PUB-211224-4
- fosab (Fos proto-oncogene, AP-1 transcription factor subunit b): (decreased amount) WT + CRISPR1-fosab + CRISPR2-fosab ZDB-PUB-230904-62; (decreased amount) WT + MO2-fosab ZDB-PUB-230904-62
- nucleolin (nucleolin multifunctional protein): (hypoplastic) ncl<hi2078Tg/hi2078Tg> (AB/TU) ZDB-PUB-220629-7
- acvr2ba (activin A receptor type 2Ba): (malformed) WT + MO1-acvr2ba ZDB-PUB-050701-3; (decreased amount) WT + MO1-acvr2ba ZDB-PUB-050701-3
- chd7 (chromodomain helicase DNA binding protein 7): (decreased amount) chd7<sr5/sr5> ZDB-PUB-221227-3
- polr1d (RNA polymerase I and III subunit D): (hypoplastic) polr1d<hi2393Tg/hi2393Tg> ZDB-PUB-160725-1
- ext2 (exostosin glycosyltransferase 2): (increased distance ceratobranchial 5 tooth) ext2<to273b/+> ZDB-PUB-120125-20; (ossified) ext2<to273b/to273b> ZDB-PUB-120125-20; (decreased length) ext2<to273b/to273b> ZDB-PUB-120125-20; 5 more
- ikbkb (inhibitor of nuclear factor kappa B kinase subunit beta): (decreased amount) ikbkb<sq302/sq302> ZDB-PUB-170817-11
- ric1 (RIC1 homolog, RAB6A GEF complex partner 1): (absent) ric1<m715/m715> (AB) ZDB-PUB-200115-5; (absent) ric1<m713/m713> (AB) ZDB-PUB-200115-5; (absent) ric1<m641/m641> (AB) ZDB-PUB-200115-5
- polr1c (RNA polymerase I and III subunit C): (hypoplastic) polr1c<hi1124Tg/hi1124Tg> ZDB-PUB-160725-1
- acvr2aa (activin A receptor type 2Aa): (aplastic) WT + MO1-acvr2aa ZDB-PUB-050701-3
- unm_t301394: (malformed) unm_t301394<t301394> (TU) ZDB-PUB-060606-1
- rspo2 (R-spondin 2): (decreased amount) WT + CRISPR1-rspo2 + CRISPR2-rspo2 + CRISPR3-rspo2 + CRISPR4-rspo2 ZDB-PUB-210314-3
- lef1 (lymphoid enhancer binding factor 1): (decreased amount) lef1<nl2/nl2> (WIK/AB) ZDB-PUB-110901-9
- hmgcrb (3-hydroxy-3-methylglutaryl-CoA reductase b): (absent) hmgcrb<s617/s617> ZDB-PUB-160805-4
- mafbb (v-maf avian musculoaponeurotic fibrosarcoma oncogene homolog Bb): (bone mineralization decreased process quality) mafbb<zf3556/zf3556> (AB) ZDB-PUB-210407-42; (decreased amount) mafbb<zf3556/zf3556> (AB) ZDB-PUB-210407-42
- gli2a (GLI family zinc finger 2a): (increased width) gli2a<ty119/ty119> ZDB-PUB-120125-20; (decreased length) gli2a<ty119/ty119> ZDB-PUB-120125-20
- rfc2 (replication factor C (activator 1) 2): (morphology) rfc2<ck179a/ck179a> ZDB-PUB-241008-4
- clcn7 (Cl-/H+ antiporter 7): (tooth mineralization decreased efficacy) AB + MO1-clcn7 ZDB-PUB-190315-5; (composition) AB + MO1-clcn7 ZDB-PUB-190315-5; (rough) AB + MO1-clcn7 ZDB-PUB-190315-5; 1 more
- fgf8a (fibroblast growth factor 8a): (bone mineralization decreased occurrence) fgf8a<ti282a/ti282a> ZDB-PUB-190902-20; (bone mineralization decreased occurrence) fgf8a<ti282a/+> ZDB-PUB-190902-20
- scpp5 (secretory calcium-binding phosphoprotein 5): (decreased amount) scpp5<zf3686/zf3686> ZDB-PUB-210820-2; (decreased amount) scpp5<zf3687/zf3687> ZDB-PUB-210820-2
- csf1rb (colony stimulating factor 1 receptor, b): (basal surface osseous) csf1rb<mh108/mh108> (AB) ZDB-PUB-200115-2
- sp7 (Sp7 transcription factor): (tooth mineralization disrupted) sp7<hu2790/hu2790> ZDB-PUB-180208-3; (detached from mandibular arch skeleton) sp7<hu2790/hu2790> ZDB-PUB-180208-3
- ssuh2rs1 (ssu-2 homolog, related sequence 1): (absent) AB + MO2-ssuh2rs1 ZDB-PUB-160930-9; (decreased amount) AB + MO2-ssuh2rs1 ZDB-PUB-160930-9; (decreased amount) AB + MO1-ssuh2rs1 ZDB-PUB-160930-9; 1 more

Further genes annotated to more specific terms (4):
pitx2, axin1, atp2b1a, cdh2
